SMAC(DIABLO)-mediated dissociation of IAP:caspase complexes
Homo sapiens, Harmonizome dataset Reactome Pathways 2024

Link: https://reactome.org/PathwayBrowser/#/R-HSA-111464
Set type: pathway
Association: protein-pathway associations from curated pathways
Measurement: association by literature curation

Genes (7):
CASP9 APAF1 XIAP CYCS CASP3 DIABLO CASP7
